proteolysis (GO:0006508)
Homo sapiens, miEAA, GO Annotations indirect mature

microRNAs (1531):
hsa-let-7a-2-3p, hsa-let-7a-3p, hsa-let-7a-5p, hsa-let-7b-3p, hsa-let-7b-5p, hsa-let-7c-3p, hsa-let-7c-5p, hsa-let-7d-3p, hsa-let-7d-5p, hsa-let-7e-5p, hsa-let-7f-1-3p, hsa-let-7f-2-3p, hsa-let-7f-5p, hsa-let-7g-3p, hsa-let-7g-5p, hsa-let-7i-5p, hsa-miR-1-3p, hsa-miR-1-5p, hsa-miR-100-3p, hsa-miR-100-5p, hsa-miR-101-3p, hsa-miR-103a-2-5p, hsa-miR-106a-3p, hsa-miR-106a-5p, hsa-miR-106b-3p,
hsa-miR-106b-5p, hsa-miR-107, hsa-miR-10a-3p, hsa-miR-10a-5p, hsa-miR-10b-3p, hsa-miR-10b-5p, hsa-miR-1179, hsa-miR-1180-3p, hsa-miR-1182, hsa-miR-1184, hsa-miR-1185-1-3p, hsa-miR-1185-2-3p, hsa-miR-1185-5p, hsa-miR-1197, hsa-miR-1200, hsa-miR-1202, hsa-miR-1205, hsa-miR-1206, hsa-miR-1207-3p, hsa-miR-1207-5p, hsa-miR-122-5p, hsa-miR-1224-3p, hsa-miR-1224-5p, hsa-miR-1226-5p, hsa-miR-1227-3p,
hsa-miR-1228-3p, hsa-miR-1229-3p, hsa-miR-1234-3p, hsa-miR-1236-3p, hsa-miR-1237-3p, hsa-miR-1238-3p, hsa-miR-1238-5p, hsa-miR-124-3p, hsa-miR-1245b-3p, hsa-miR-1245b-5p, hsa-miR-1247-3p, hsa-miR-1248, hsa-miR-1249-5p, hsa-miR-1250-3p, hsa-miR-1251-5p, hsa-miR-1252-3p, hsa-miR-1253, hsa-miR-1255a, hsa-miR-1255b-2-3p, hsa-miR-1255b-5p, hsa-miR-1257, hsa-miR-125a-3p, hsa-miR-125a-5p, hsa-miR-125b-5p, hsa-miR-126-3p,
hsa-miR-126-5p, hsa-miR-1260a, hsa-miR-1260b, hsa-miR-1262, hsa-miR-1264, hsa-miR-1265, hsa-miR-1266-3p, hsa-miR-1266-5p, hsa-miR-1267, hsa-miR-127-5p, hsa-miR-1270, hsa-miR-1271-5p, hsa-miR-1272, hsa-miR-1273c, hsa-miR-1273h-5p, hsa-miR-1276, hsa-miR-1277-5p, hsa-miR-1278, hsa-miR-1279, hsa-miR-128-3p, hsa-miR-1281, hsa-miR-1283, hsa-miR-1285-3p, hsa-miR-1286, hsa-miR-1287-5p,
hsa-miR-1288-3p, hsa-miR-1289, hsa-miR-129-5p, hsa-miR-1291, hsa-miR-1292-3p, hsa-miR-1294, hsa-miR-1295b-3p, hsa-miR-1295b-5p, hsa-miR-1296-5p, hsa-miR-1297, hsa-miR-1298-5p, hsa-miR-1299, hsa-miR-1301-3p, hsa-miR-1301-5p, hsa-miR-1302, hsa-miR-1303, hsa-miR-1304-3p, hsa-miR-1304-5p, hsa-miR-1305, hsa-miR-1306-5p, hsa-miR-1307-3p, hsa-miR-130a-3p, hsa-miR-130a-5p, hsa-miR-130b-3p, hsa-miR-130b-5p,
hsa-miR-132-3p, hsa-miR-1321, hsa-miR-1323, hsa-miR-133a-3p, hsa-miR-133a-5p, hsa-miR-133b, hsa-miR-1343-3p, hsa-miR-1343-5p, hsa-miR-135a-5p, hsa-miR-135b-5p, hsa-miR-137-3p, hsa-miR-138-5p, hsa-miR-139-3p, hsa-miR-139-5p, hsa-miR-140-3p, hsa-miR-140-5p, hsa-miR-141-3p, hsa-miR-141-5p, hsa-miR-142-3p, hsa-miR-142-5p, hsa-miR-143-3p, hsa-miR-143-5p, hsa-miR-144-3p, hsa-miR-144-5p, hsa-miR-145-3p,
hsa-miR-145-5p, hsa-miR-1468-3p, hsa-miR-146a-3p, hsa-miR-146a-5p, hsa-miR-146b-5p, hsa-miR-1470, hsa-miR-1471, hsa-miR-148a-3p, hsa-miR-148b-3p, hsa-miR-149-3p, hsa-miR-149-5p, hsa-miR-150-5p, hsa-miR-151a-5p, hsa-miR-151b, hsa-miR-152-3p, hsa-miR-152-5p, hsa-miR-153-5p, hsa-miR-1538, hsa-miR-154-3p, hsa-miR-155-3p, hsa-miR-155-5p, hsa-miR-15a-5p, hsa-miR-15b-5p, hsa-miR-16-1-3p, hsa-miR-16-5p,
hsa-miR-17-3p, hsa-miR-17-5p, hsa-miR-181a-5p, hsa-miR-181b-2-3p, hsa-miR-181b-3p, hsa-miR-181b-5p, hsa-miR-181c-3p, hsa-miR-181c-5p, hsa-miR-181d-5p, hsa-miR-182-3p, hsa-miR-182-5p, hsa-miR-1827, hsa-miR-183-3p, hsa-miR-183-5p, hsa-miR-184, hsa-miR-185-3p, hsa-miR-185-5p, hsa-miR-186-3p, hsa-miR-186-5p, hsa-miR-188-3p, hsa-miR-18a-3p, hsa-miR-18a-5p, hsa-miR-1908-5p, hsa-miR-1909-5p, hsa-miR-190a-3p,
hsa-miR-190a-5p, hsa-miR-190b-5p, hsa-miR-191-3p, hsa-miR-1910-3p, hsa-miR-1910-5p, hsa-miR-1912-3p, hsa-miR-1914-3p, hsa-miR-1914-5p, hsa-miR-1915-5p, hsa-miR-192-3p, hsa-miR-192-5p, hsa-miR-193a-3p, hsa-miR-193a-5p, hsa-miR-193b-3p, hsa-miR-193b-5p, hsa-miR-194-5p, hsa-miR-195-5p, hsa-miR-196a-3p, hsa-miR-196a-5p, hsa-miR-197-3p, hsa-miR-1976, hsa-miR-198, hsa-miR-199a-3p, hsa-miR-199a-5p, hsa-miR-19a-3p,
hsa-miR-19b-1-5p, hsa-miR-19b-3p, hsa-miR-200a-3p, hsa-miR-200b-3p, hsa-miR-200c-3p, hsa-miR-202-3p, hsa-miR-202-5p, hsa-miR-203a-3p, hsa-miR-203a-5p, hsa-miR-203b-3p, hsa-miR-203b-5p, hsa-miR-204-3p, hsa-miR-204-5p, hsa-miR-2053, hsa-miR-2054, hsa-miR-208a-3p, hsa-miR-208a-5p, hsa-miR-208b-3p, hsa-miR-208b-5p, hsa-miR-20a-5p, hsa-miR-20b-5p, hsa-miR-21-5p, hsa-miR-211-3p, hsa-miR-211-5p, hsa-miR-2110,
hsa-miR-2114-3p, hsa-miR-2115-5p, hsa-miR-2116-3p, hsa-miR-2116-5p, hsa-miR-2117, hsa-miR-212-5p, hsa-miR-214-3p, hsa-miR-214-5p, hsa-miR-215-3p, hsa-miR-215-5p, hsa-miR-216a-3p, hsa-miR-216a-5p, hsa-miR-216b-3p, hsa-miR-216b-5p, hsa-miR-217-5p, hsa-miR-218-1-3p, hsa-miR-218-5p, hsa-miR-219a-1-3p, hsa-miR-219a-2-3p, hsa-miR-219b-3p, hsa-miR-22-3p, hsa-miR-22-5p, hsa-miR-221-3p, hsa-miR-221-5p, hsa-miR-222-3p,
hsa-miR-223-5p, hsa-miR-224-3p, hsa-miR-224-5p, hsa-miR-2276-3p, hsa-miR-2276-5p, hsa-miR-2277-3p, hsa-miR-2355-5p, hsa-miR-2392, hsa-miR-23a-3p, hsa-miR-23a-5p, hsa-miR-23b-3p, hsa-miR-23b-5p, hsa-miR-23c, hsa-miR-24-3p, hsa-miR-2467-3p, hsa-miR-2467-5p, hsa-miR-25-3p, hsa-miR-25-5p, hsa-miR-2681-5p, hsa-miR-2682-3p, hsa-miR-2682-5p, hsa-miR-26a-1-3p, hsa-miR-26a-2-3p, hsa-miR-26a-5p, hsa-miR-26b-3p,
hsa-miR-26b-5p, hsa-miR-27a-3p, hsa-miR-27b-3p, hsa-miR-27b-5p, hsa-miR-2909, hsa-miR-296-3p, hsa-miR-296-5p, hsa-miR-297, hsa-miR-298, hsa-miR-29a-3p, hsa-miR-29b-1-5p, hsa-miR-29b-2-5p, hsa-miR-29b-3p, hsa-miR-29c-3p, hsa-miR-301a-3p, hsa-miR-301b-3p, hsa-miR-302a-3p, hsa-miR-302a-5p, hsa-miR-302b-3p, hsa-miR-302b-5p, hsa-miR-302c-3p, hsa-miR-302c-5p, hsa-miR-302d-3p, hsa-miR-302d-5p, hsa-miR-302e,
hsa-miR-3064-5p, hsa-miR-3065-3p, hsa-miR-3065-5p, hsa-miR-3074-5p, hsa-miR-30a-3p, hsa-miR-30a-5p, hsa-miR-30b-3p, hsa-miR-30b-5p, hsa-miR-30c-1-3p, hsa-miR-30c-2-3p, hsa-miR-30c-5p, hsa-miR-30d-3p, hsa-miR-30d-5p, hsa-miR-30e-3p, hsa-miR-30e-5p, hsa-miR-31-5p, hsa-miR-3116, hsa-miR-3117-5p, hsa-miR-3119, hsa-miR-3120-5p, hsa-miR-3122, hsa-miR-3123, hsa-miR-3124-3p, hsa-miR-3125, hsa-miR-3126-5p,
hsa-miR-3127-3p, hsa-miR-3127-5p, hsa-miR-3128, hsa-miR-3135b, hsa-miR-3142, hsa-miR-3144-3p, hsa-miR-3148, hsa-miR-3149, hsa-miR-3150a-3p, hsa-miR-3150b-3p, hsa-miR-3151-3p, hsa-miR-3151-5p, hsa-miR-3152-3p, hsa-miR-3152-5p, hsa-miR-3153, hsa-miR-3154, hsa-miR-3155a, hsa-miR-3155b, hsa-miR-3156-3p, hsa-miR-3156-5p, hsa-miR-3157-3p, hsa-miR-3158-3p, hsa-miR-3158-5p, hsa-miR-3159, hsa-miR-3161,
hsa-miR-3162-3p, hsa-miR-3163, hsa-miR-3165, hsa-miR-3170, hsa-miR-3171, hsa-miR-3173-3p, hsa-miR-3175, hsa-miR-3176, hsa-miR-3177-3p, hsa-miR-3179, hsa-miR-3180, hsa-miR-3180-3p, hsa-miR-3180-5p, hsa-miR-3182, hsa-miR-3183, hsa-miR-3184-3p, hsa-miR-3184-5p, hsa-miR-3185, hsa-miR-3187-3p, hsa-miR-3187-5p, hsa-miR-3188, hsa-miR-3189-3p, hsa-miR-3189-5p, hsa-miR-3190-5p, hsa-miR-3191-3p,
hsa-miR-3191-5p, hsa-miR-3192-3p, hsa-miR-3192-5p, hsa-miR-3196, hsa-miR-3198, hsa-miR-3199, hsa-miR-32-5p, hsa-miR-3202, hsa-miR-320a-3p, hsa-miR-320b, hsa-miR-320c, hsa-miR-320d, hsa-miR-324-3p, hsa-miR-325, hsa-miR-326, hsa-miR-328-3p, hsa-miR-328-5p, hsa-miR-329-3p, hsa-miR-330-5p, hsa-miR-331-3p, hsa-miR-335-3p, hsa-miR-335-5p, hsa-miR-337-3p, hsa-miR-338-3p, hsa-miR-339-5p,
hsa-miR-33a-3p, hsa-miR-33a-5p, hsa-miR-33b-3p, hsa-miR-33b-5p, hsa-miR-340-3p, hsa-miR-342-3p, hsa-miR-345-3p, hsa-miR-346, hsa-miR-34a-3p, hsa-miR-34a-5p, hsa-miR-34b-3p, hsa-miR-34b-5p, hsa-miR-3529-3p, hsa-miR-3529-5p, hsa-miR-3605-3p, hsa-miR-3605-5p, hsa-miR-3609, hsa-miR-361-3p, hsa-miR-361-5p, hsa-miR-3611, hsa-miR-3612, hsa-miR-3613-3p, hsa-miR-3614-5p, hsa-miR-3616-3p, hsa-miR-3616-5p,
hsa-miR-3617-5p, hsa-miR-362-3p, hsa-miR-362-5p, hsa-miR-3620-3p, hsa-miR-3621, hsa-miR-3622a-3p, hsa-miR-3622a-5p, hsa-miR-3622b-3p, hsa-miR-3622b-5p, hsa-miR-363-3p, hsa-miR-363-5p, hsa-miR-3646, hsa-miR-3650, hsa-miR-3651, hsa-miR-3652, hsa-miR-3658, hsa-miR-365a-5p, hsa-miR-365b-5p, hsa-miR-3660, hsa-miR-3662, hsa-miR-3663-5p, hsa-miR-3664-3p, hsa-miR-3664-5p, hsa-miR-3665, hsa-miR-3666,
hsa-miR-3667-3p, hsa-miR-367-3p, hsa-miR-3672, hsa-miR-3674, hsa-miR-3679-3p, hsa-miR-3679-5p, hsa-miR-3680-3p, hsa-miR-3681-3p, hsa-miR-3681-5p, hsa-miR-3682-5p, hsa-miR-3683, hsa-miR-3685, hsa-miR-3686, hsa-miR-3688-3p, hsa-miR-3689a-3p, hsa-miR-3689a-5p, hsa-miR-3689b-3p, hsa-miR-3689b-5p, hsa-miR-3689c, hsa-miR-3689d, hsa-miR-3689e, hsa-miR-3689f, hsa-miR-369-3p, hsa-miR-3690, hsa-miR-3691-3p,
hsa-miR-3692-5p, hsa-miR-370-5p, hsa-miR-3713, hsa-miR-3714, hsa-miR-371a-3p, hsa-miR-371a-5p, hsa-miR-371b-3p, hsa-miR-371b-5p, hsa-miR-372-3p, hsa-miR-372-5p, hsa-miR-373-3p, hsa-miR-373-5p, hsa-miR-374a-5p, hsa-miR-374b-3p, hsa-miR-374b-5p, hsa-miR-375-3p, hsa-miR-376a-3p, hsa-miR-376b-3p, hsa-miR-377-3p, hsa-miR-377-5p, hsa-miR-378a-3p, hsa-miR-378a-5p, hsa-miR-379-3p, hsa-miR-379-5p, hsa-miR-380-3p,
hsa-miR-382-3p, hsa-miR-382-5p, hsa-miR-383-3p, hsa-miR-383-5p, hsa-miR-384, hsa-miR-3909, hsa-miR-3910, hsa-miR-3912-3p, hsa-miR-3912-5p, hsa-miR-3913-3p, hsa-miR-3913-5p, hsa-miR-3914, hsa-miR-3915, hsa-miR-3916, hsa-miR-3918, hsa-miR-3919, hsa-miR-3921, hsa-miR-3922-3p, hsa-miR-3924, hsa-miR-3925-5p, hsa-miR-3926, hsa-miR-3927-3p, hsa-miR-3928-3p, hsa-miR-3929, hsa-miR-3934-3p,
hsa-miR-3934-5p, hsa-miR-3935, hsa-miR-3941, hsa-miR-3942-3p, hsa-miR-3972, hsa-miR-3973, hsa-miR-3976, hsa-miR-3977, hsa-miR-3978, hsa-miR-409-3p, hsa-miR-410-3p, hsa-miR-411-3p, hsa-miR-411-5p, hsa-miR-412-3p, hsa-miR-421, hsa-miR-423-3p, hsa-miR-423-5p, hsa-miR-424-5p, hsa-miR-425-3p, hsa-miR-425-5p, hsa-miR-4257, hsa-miR-4260, hsa-miR-4261, hsa-miR-4262, hsa-miR-4264,
hsa-miR-4265, hsa-miR-4266, hsa-miR-4267, hsa-miR-4268, hsa-miR-4269, hsa-miR-4270, hsa-miR-4271, hsa-miR-4273, hsa-miR-4275, hsa-miR-4279, hsa-miR-4281, hsa-miR-4282, hsa-miR-4284, hsa-miR-4287, hsa-miR-429, hsa-miR-4290, hsa-miR-4291, hsa-miR-4292, hsa-miR-4293, hsa-miR-4294, hsa-miR-4295, hsa-miR-4296, hsa-miR-4297, hsa-miR-4298, hsa-miR-4302,
hsa-miR-4306, hsa-miR-4307, hsa-miR-4308, hsa-miR-4309, hsa-miR-4310, hsa-miR-4311, hsa-miR-4312, hsa-miR-4314, hsa-miR-4316, hsa-miR-4318, hsa-miR-4319, hsa-miR-432-5p, hsa-miR-4322, hsa-miR-4324, hsa-miR-4325, hsa-miR-4328, hsa-miR-4329, hsa-miR-433-5p, hsa-miR-4330, hsa-miR-4418, hsa-miR-4420, hsa-miR-4421, hsa-miR-4422, hsa-miR-4423-3p, hsa-miR-4424,
hsa-miR-4427, hsa-miR-4429, hsa-miR-4430, hsa-miR-4433a-3p, hsa-miR-4433b-3p, hsa-miR-4435, hsa-miR-4436a, hsa-miR-4436b-3p, hsa-miR-4438, hsa-miR-4441, hsa-miR-4445-3p, hsa-miR-4445-5p, hsa-miR-4447, hsa-miR-4448, hsa-miR-4451, hsa-miR-4452, hsa-miR-4453, hsa-miR-4456, hsa-miR-4458, hsa-miR-4460, hsa-miR-4465, hsa-miR-4467, hsa-miR-4469, hsa-miR-4470, hsa-miR-4472,
hsa-miR-4473, hsa-miR-4475, hsa-miR-4476, hsa-miR-4478, hsa-miR-4481, hsa-miR-4482-3p, hsa-miR-4485-5p, hsa-miR-4487, hsa-miR-4490, hsa-miR-4492, hsa-miR-4493, hsa-miR-4495, hsa-miR-4498, hsa-miR-449a, hsa-miR-449b-3p, hsa-miR-449c-5p, hsa-miR-4500, hsa-miR-4502, hsa-miR-4503, hsa-miR-4505, hsa-miR-4508, hsa-miR-450a-1-3p, hsa-miR-450a-2-3p, hsa-miR-450a-5p, hsa-miR-450b-5p,
hsa-miR-4510, hsa-miR-4511, hsa-miR-4515, hsa-miR-4517, hsa-miR-4518, hsa-miR-4519, hsa-miR-451a, hsa-miR-451b, hsa-miR-452-3p, hsa-miR-452-5p, hsa-miR-4522, hsa-miR-4524a-3p, hsa-miR-4524a-5p, hsa-miR-4524b-3p, hsa-miR-4524b-5p, hsa-miR-4526, hsa-miR-4528, hsa-miR-4530, hsa-miR-4531, hsa-miR-4534, hsa-miR-4538, hsa-miR-454-3p, hsa-miR-454-5p, hsa-miR-4540, hsa-miR-455-3p,
hsa-miR-455-5p, hsa-miR-4632-5p, hsa-miR-4633-3p, hsa-miR-4633-5p, hsa-miR-4635, hsa-miR-4638-3p, hsa-miR-4638-5p, hsa-miR-4639-3p, hsa-miR-4640-5p, hsa-miR-4644, hsa-miR-4645-5p, hsa-miR-4646-5p, hsa-miR-4649-3p, hsa-miR-4650-3p, hsa-miR-4651, hsa-miR-4653-3p, hsa-miR-4653-5p, hsa-miR-4659a-3p, hsa-miR-4659b-3p, hsa-miR-4662a-5p, hsa-miR-4666a-5p, hsa-miR-4666b, hsa-miR-4667-3p, hsa-miR-4667-5p, hsa-miR-4668-5p,
hsa-miR-4671-3p, hsa-miR-4673, hsa-miR-4676-5p, hsa-miR-4677-5p, hsa-miR-4680-5p, hsa-miR-4683, hsa-miR-4684-5p, hsa-miR-4685-3p, hsa-miR-4686, hsa-miR-4687-5p, hsa-miR-4688, hsa-miR-4689, hsa-miR-4690-3p, hsa-miR-4691-5p, hsa-miR-4693-3p, hsa-miR-4693-5p, hsa-miR-4694-3p, hsa-miR-4694-5p, hsa-miR-4695-3p, hsa-miR-4695-5p, hsa-miR-4696, hsa-miR-4697-3p, hsa-miR-4698, hsa-miR-4699-3p, hsa-miR-4700-5p,
hsa-miR-4701-3p, hsa-miR-4701-5p, hsa-miR-4704-3p, hsa-miR-4704-5p, hsa-miR-4707-3p, hsa-miR-4708-3p, hsa-miR-4708-5p, hsa-miR-4709-3p, hsa-miR-4710, hsa-miR-4711-3p, hsa-miR-4712-3p, hsa-miR-4712-5p, hsa-miR-4713-5p, hsa-miR-4715-3p, hsa-miR-4716-5p, hsa-miR-4717-3p, hsa-miR-4719, hsa-miR-4720-3p, hsa-miR-4721, hsa-miR-4722-3p, hsa-miR-4722-5p, hsa-miR-4723-3p, hsa-miR-4725-3p, hsa-miR-4726-5p, hsa-miR-4727-5p,
hsa-miR-4728-3p, hsa-miR-4728-5p, hsa-miR-4729, hsa-miR-4730, hsa-miR-4731-3p, hsa-miR-4731-5p, hsa-miR-4732-3p, hsa-miR-4732-5p, hsa-miR-4733-5p, hsa-miR-4735-5p, hsa-miR-4736, hsa-miR-4738-3p, hsa-miR-4739, hsa-miR-4740-3p, hsa-miR-4742-5p, hsa-miR-4745-3p, hsa-miR-4745-5p, hsa-miR-4747-5p, hsa-miR-4749-3p, hsa-miR-4753-3p, hsa-miR-4755-3p, hsa-miR-4755-5p, hsa-miR-4756-3p, hsa-miR-4756-5p, hsa-miR-4757-5p,
hsa-miR-4758-3p, hsa-miR-4758-5p, hsa-miR-4760-5p, hsa-miR-4761-5p, hsa-miR-4762-3p, hsa-miR-4762-5p, hsa-miR-4763-3p, hsa-miR-4766-5p, hsa-miR-4768-3p, hsa-miR-4768-5p, hsa-miR-4770, hsa-miR-4772-3p, hsa-miR-4772-5p, hsa-miR-4773, hsa-miR-4774-5p, hsa-miR-4775, hsa-miR-4777-3p, hsa-miR-4777-5p, hsa-miR-4778-5p, hsa-miR-4779, hsa-miR-4781-5p, hsa-miR-4782-5p, hsa-miR-4784, hsa-miR-4786-5p, hsa-miR-4787-5p,
hsa-miR-4789-3p, hsa-miR-4789-5p, hsa-miR-4793-3p, hsa-miR-4793-5p, hsa-miR-4794, hsa-miR-4795-5p, hsa-miR-4796-3p, hsa-miR-4797-3p, hsa-miR-4797-5p, hsa-miR-4799-5p, hsa-miR-4801, hsa-miR-4802-5p, hsa-miR-4804-3p, hsa-miR-483-5p, hsa-miR-484, hsa-miR-485-3p, hsa-miR-485-5p, hsa-miR-486-3p, hsa-miR-486-5p, hsa-miR-487a-3p, hsa-miR-487a-5p, hsa-miR-487b-5p, hsa-miR-488-3p, hsa-miR-489-3p, hsa-miR-490-3p,
hsa-miR-491-3p, hsa-miR-491-5p, hsa-miR-493-3p, hsa-miR-493-5p, hsa-miR-495-3p, hsa-miR-496, hsa-miR-497-5p, hsa-miR-498-5p, hsa-miR-499a-5p, hsa-miR-499b-5p, hsa-miR-5000-3p, hsa-miR-5000-5p, hsa-miR-5001-3p, hsa-miR-5001-5p, hsa-miR-5002-5p, hsa-miR-5006-3p, hsa-miR-5006-5p, hsa-miR-5007-3p, hsa-miR-5008-3p, hsa-miR-5009-3p, hsa-miR-500a-5p, hsa-miR-500b-3p, hsa-miR-500b-5p, hsa-miR-501-3p, hsa-miR-5011-3p,
hsa-miR-5011-5p, hsa-miR-502-3p, hsa-miR-502-5p, hsa-miR-503-5p, hsa-miR-504-3p, hsa-miR-5047, hsa-miR-505-3p, hsa-miR-505-5p, hsa-miR-506-3p, hsa-miR-507, hsa-miR-508-5p, hsa-miR-5087, hsa-miR-5088-3p, hsa-miR-5089-5p, hsa-miR-509-3-5p, hsa-miR-509-5p, hsa-miR-5090, hsa-miR-5092, hsa-miR-510-5p, hsa-miR-5100, hsa-miR-511-3p, hsa-miR-511-5p, hsa-miR-512-3p, hsa-miR-512-5p, hsa-miR-513a-5p,
hsa-miR-513c-5p, hsa-miR-514a-3p, hsa-miR-514b-3p, hsa-miR-514b-5p, hsa-miR-515-3p, hsa-miR-515-5p, hsa-miR-516a-3p, hsa-miR-516a-5p, hsa-miR-516b-3p, hsa-miR-516b-5p, hsa-miR-517-5p, hsa-miR-5186, hsa-miR-5189-3p, hsa-miR-5189-5p, hsa-miR-518c-5p, hsa-miR-518d-5p, hsa-miR-518e-5p, hsa-miR-518f-5p, hsa-miR-5192, hsa-miR-5193, hsa-miR-5194, hsa-miR-5195-3p, hsa-miR-5196-3p, hsa-miR-5196-5p, hsa-miR-5197-5p,
hsa-miR-519a-3p, hsa-miR-519a-5p, hsa-miR-519b-3p, hsa-miR-519b-5p, hsa-miR-519c-3p, hsa-miR-519c-5p, hsa-miR-519d-3p, hsa-miR-519d-5p, hsa-miR-519e-3p, hsa-miR-519e-5p, hsa-miR-520a-3p, hsa-miR-520a-5p, hsa-miR-520b-3p, hsa-miR-520c-3p, hsa-miR-520c-5p, hsa-miR-520d-3p, hsa-miR-520d-5p, hsa-miR-520e-3p, hsa-miR-520f-3p, hsa-miR-520g-3p, hsa-miR-520h, hsa-miR-522-3p, hsa-miR-522-5p, hsa-miR-523-5p, hsa-miR-524-5p,
hsa-miR-525-5p, hsa-miR-526a-5p, hsa-miR-526b-3p, hsa-miR-526b-5p, hsa-miR-532-5p, hsa-miR-539-3p, hsa-miR-539-5p, hsa-miR-541-5p, hsa-miR-543, hsa-miR-544a, hsa-miR-544b, hsa-miR-545-3p, hsa-miR-545-5p, hsa-miR-548a-3p, hsa-miR-548a-5p, hsa-miR-548ab, hsa-miR-548ac, hsa-miR-548ad-5p, hsa-miR-548ae-3p, hsa-miR-548ae-5p, hsa-miR-548ah-3p, hsa-miR-548ah-5p, hsa-miR-548aj-3p, hsa-miR-548aj-5p, hsa-miR-548ak,
hsa-miR-548al, hsa-miR-548am-3p, hsa-miR-548am-5p, hsa-miR-548ao-5p, hsa-miR-548ap-5p, hsa-miR-548aq-3p, hsa-miR-548aq-5p, hsa-miR-548ar-3p, hsa-miR-548ar-5p, hsa-miR-548as-5p, hsa-miR-548at-5p, hsa-miR-548au-3p, hsa-miR-548au-5p, hsa-miR-548av-3p, hsa-miR-548av-5p, hsa-miR-548aw, hsa-miR-548ax, hsa-miR-548ay-5p, hsa-miR-548az-3p, hsa-miR-548az-5p, hsa-miR-548b-3p, hsa-miR-548b-5p, hsa-miR-548bb-3p, hsa-miR-548bb-5p, hsa-miR-548c-3p,
hsa-miR-548c-5p, hsa-miR-548d-3p, hsa-miR-548d-5p, hsa-miR-548e-3p, hsa-miR-548f-3p, hsa-miR-548f-5p, hsa-miR-548g-5p, hsa-miR-548h-3p, hsa-miR-548h-5p, hsa-miR-548i, hsa-miR-548j-3p, hsa-miR-548j-5p, hsa-miR-548k, hsa-miR-548l, hsa-miR-548m, hsa-miR-548n, hsa-miR-548o-3p, hsa-miR-548o-5p, hsa-miR-548s, hsa-miR-548t-5p, hsa-miR-548w, hsa-miR-548x-3p, hsa-miR-548x-5p, hsa-miR-548y, hsa-miR-548z,
hsa-miR-549a-3p, hsa-miR-553, hsa-miR-557, hsa-miR-5571-3p, hsa-miR-5571-5p, hsa-miR-5579-3p, hsa-miR-5580-3p, hsa-miR-5580-5p, hsa-miR-5581-3p, hsa-miR-5581-5p, hsa-miR-5582-3p, hsa-miR-5582-5p, hsa-miR-5583-3p, hsa-miR-5584-5p, hsa-miR-5585-5p, hsa-miR-5586-3p, hsa-miR-5589-3p, hsa-miR-5589-5p, hsa-miR-559, hsa-miR-5590-3p, hsa-miR-562, hsa-miR-567, hsa-miR-5680, hsa-miR-5682, hsa-miR-5683,
hsa-miR-5685, hsa-miR-5688, hsa-miR-5689, hsa-miR-5690, hsa-miR-5691, hsa-miR-5692a, hsa-miR-5692b, hsa-miR-5692c, hsa-miR-5693, hsa-miR-5695, hsa-miR-5696, hsa-miR-5697, hsa-miR-5698, hsa-miR-5699-3p, hsa-miR-5699-5p, hsa-miR-570-3p, hsa-miR-5701, hsa-miR-5702, hsa-miR-5705, hsa-miR-5706, hsa-miR-5707, hsa-miR-571, hsa-miR-572, hsa-miR-573, hsa-miR-574-3p,
hsa-miR-574-5p, hsa-miR-575, hsa-miR-578, hsa-miR-5787, hsa-miR-579-3p, hsa-miR-580-3p, hsa-miR-581, hsa-miR-582-5p, hsa-miR-583, hsa-miR-586, hsa-miR-588, hsa-miR-589-3p, hsa-miR-589-5p, hsa-miR-590-3p, hsa-miR-590-5p, hsa-miR-593-3p, hsa-miR-593-5p, hsa-miR-595, hsa-miR-597-3p, hsa-miR-599, hsa-miR-603, hsa-miR-605-3p, hsa-miR-605-5p, hsa-miR-6069, hsa-miR-607,
hsa-miR-6072, hsa-miR-6073, hsa-miR-6075, hsa-miR-6076, hsa-miR-608, hsa-miR-6080, hsa-miR-6084, hsa-miR-6086, hsa-miR-6088, hsa-miR-612, hsa-miR-6124, hsa-miR-6126, hsa-miR-6127, hsa-miR-6128, hsa-miR-6129, hsa-miR-6130, hsa-miR-6131, hsa-miR-6132, hsa-miR-6133, hsa-miR-615-3p, hsa-miR-615-5p, hsa-miR-616-5p, hsa-miR-617, hsa-miR-619-3p, hsa-miR-619-5p,
hsa-miR-620, hsa-miR-623, hsa-miR-624-5p, hsa-miR-625-5p, hsa-miR-627-3p, hsa-miR-628-3p, hsa-miR-628-5p, hsa-miR-629-3p, hsa-miR-629-5p, hsa-miR-633, hsa-miR-635, hsa-miR-636, hsa-miR-637, hsa-miR-640, hsa-miR-641, hsa-miR-642a-5p, hsa-miR-645, hsa-miR-646, hsa-miR-648, hsa-miR-649, hsa-miR-6499-3p, hsa-miR-650, hsa-miR-6500-3p, hsa-miR-6500-5p, hsa-miR-6502-5p,
hsa-miR-6503-3p, hsa-miR-6504-3p, hsa-miR-6504-5p, hsa-miR-6506-5p, hsa-miR-6507-3p, hsa-miR-6508-3p, hsa-miR-6509-5p, hsa-miR-651-3p, hsa-miR-651-5p, hsa-miR-6510-3p, hsa-miR-6511a-3p, hsa-miR-6511a-5p, hsa-miR-6511b-3p, hsa-miR-6511b-5p, hsa-miR-6512-3p, hsa-miR-6513-3p, hsa-miR-6513-5p, hsa-miR-6514-3p, hsa-miR-6514-5p, hsa-miR-6515-3p, hsa-miR-6516-5p, hsa-miR-653-3p, hsa-miR-653-5p, hsa-miR-654-3p, hsa-miR-655-5p,
hsa-miR-658, hsa-miR-659-3p, hsa-miR-660-3p, hsa-miR-660-5p, hsa-miR-661, hsa-miR-663a, hsa-miR-664a-3p, hsa-miR-664a-5p, hsa-miR-664b-3p, hsa-miR-665, hsa-miR-668-3p, hsa-miR-670-3p, hsa-miR-670-5p, hsa-miR-671-5p, hsa-miR-6715a-3p, hsa-miR-6715b-5p, hsa-miR-6716-5p, hsa-miR-6718-5p, hsa-miR-6720-5p, hsa-miR-6721-5p, hsa-miR-6722-5p, hsa-miR-6724-5p, hsa-miR-6727-3p, hsa-miR-6727-5p, hsa-miR-6728-3p,
hsa-miR-6731-3p, hsa-miR-6731-5p, hsa-miR-6732-3p, hsa-miR-6733-5p, hsa-miR-6734-3p, hsa-miR-6734-5p, hsa-miR-6735-3p, hsa-miR-6735-5p, hsa-miR-6736-3p, hsa-miR-6736-5p, hsa-miR-6737-3p, hsa-miR-6738-3p, hsa-miR-6738-5p, hsa-miR-6739-3p, hsa-miR-6739-5p, hsa-miR-6740-5p, hsa-miR-6741-3p, hsa-miR-6741-5p, hsa-miR-6742-3p, hsa-miR-6742-5p, hsa-miR-6743-5p, hsa-miR-6744-3p, hsa-miR-6744-5p, hsa-miR-6745, hsa-miR-6746-5p,
hsa-miR-6747-3p, hsa-miR-6748-3p, hsa-miR-6749-3p, hsa-miR-6750-5p, hsa-miR-6751-5p, hsa-miR-6752-3p, hsa-miR-6752-5p, hsa-miR-6754-3p, hsa-miR-6754-5p, hsa-miR-6755-3p, hsa-miR-6756-3p, hsa-miR-6756-5p, hsa-miR-6758-5p, hsa-miR-6759-5p, hsa-miR-676-5p, hsa-miR-6760-5p, hsa-miR-6761-5p, hsa-miR-6762-5p, hsa-miR-6763-5p, hsa-miR-6764-3p, hsa-miR-6765-3p, hsa-miR-6766-5p, hsa-miR-6768-5p, hsa-miR-6769a-3p, hsa-miR-6769b-3p,
hsa-miR-6770-3p, hsa-miR-6770-5p, hsa-miR-6771-5p, hsa-miR-6772-3p, hsa-miR-6773-3p, hsa-miR-6773-5p, hsa-miR-6774-5p, hsa-miR-6775-3p, hsa-miR-6775-5p, hsa-miR-6776-5p, hsa-miR-6778-3p, hsa-miR-6779-5p, hsa-miR-6780a-3p, hsa-miR-6780a-5p, hsa-miR-6780b-5p, hsa-miR-6781-3p, hsa-miR-6781-5p, hsa-miR-6782-3p, hsa-miR-6783-3p, hsa-miR-6783-5p, hsa-miR-6784-3p, hsa-miR-6785-5p, hsa-miR-6787-3p, hsa-miR-6787-5p, hsa-miR-6788-5p,
hsa-miR-6790-3p, hsa-miR-6791-3p, hsa-miR-6791-5p, hsa-miR-6792-3p, hsa-miR-6792-5p, hsa-miR-6793-3p, hsa-miR-6793-5p, hsa-miR-6794-3p, hsa-miR-6795-3p, hsa-miR-6795-5p, hsa-miR-6796-3p, hsa-miR-6796-5p, hsa-miR-6797-3p, hsa-miR-6797-5p, hsa-miR-6798-5p, hsa-miR-6799-5p, hsa-miR-6800-3p, hsa-miR-6800-5p, hsa-miR-6801-3p, hsa-miR-6802-3p, hsa-miR-6802-5p, hsa-miR-6803-5p, hsa-miR-6804-3p, hsa-miR-6805-3p, hsa-miR-6805-5p,
hsa-miR-6807-3p, hsa-miR-6807-5p, hsa-miR-6808-5p, hsa-miR-6809-3p, hsa-miR-6809-5p, hsa-miR-6810-3p, hsa-miR-6810-5p, hsa-miR-6811-3p, hsa-miR-6811-5p, hsa-miR-6814-5p, hsa-miR-6816-5p, hsa-miR-6817-3p, hsa-miR-6818-3p, hsa-miR-6818-5p, hsa-miR-6819-3p, hsa-miR-6820-5p, hsa-miR-6821-3p, hsa-miR-6822-3p, hsa-miR-6822-5p, hsa-miR-6823-3p, hsa-miR-6823-5p, hsa-miR-6824-3p, hsa-miR-6825-5p, hsa-miR-6826-3p, hsa-miR-6827-3p,
hsa-miR-6827-5p, hsa-miR-6829-3p, hsa-miR-6830-3p, hsa-miR-6831-5p, hsa-miR-6832-3p, hsa-miR-6832-5p, hsa-miR-6833-3p, hsa-miR-6834-3p, hsa-miR-6834-5p, hsa-miR-6835-3p, hsa-miR-6835-5p, hsa-miR-6836-3p, hsa-miR-6836-5p, hsa-miR-6837-3p, hsa-miR-6838-3p, hsa-miR-6838-5p, hsa-miR-6840-3p, hsa-miR-6841-3p, hsa-miR-6842-3p, hsa-miR-6842-5p, hsa-miR-6843-3p, hsa-miR-6844, hsa-miR-6845-3p, hsa-miR-6845-5p, hsa-miR-6847-5p,
hsa-miR-6848-3p, hsa-miR-6849-3p, hsa-miR-6849-5p, hsa-miR-6851-5p, hsa-miR-6852-3p, hsa-miR-6852-5p, hsa-miR-6853-3p, hsa-miR-6854-3p, hsa-miR-6854-5p, hsa-miR-6855-5p, hsa-miR-6856-3p, hsa-miR-6856-5p, hsa-miR-6857-5p, hsa-miR-6858-3p, hsa-miR-6858-5p, hsa-miR-6859-5p, hsa-miR-6860, hsa-miR-6861-3p, hsa-miR-6862-3p, hsa-miR-6864-3p, hsa-miR-6865-3p, hsa-miR-6866-5p, hsa-miR-6867-3p, hsa-miR-6867-5p, hsa-miR-6868-3p,
hsa-miR-6870-3p, hsa-miR-6871-3p, hsa-miR-6872-3p, hsa-miR-6873-3p, hsa-miR-6873-5p, hsa-miR-6874-5p, hsa-miR-6875-3p, hsa-miR-6875-5p, hsa-miR-6876-5p, hsa-miR-6877-3p, hsa-miR-6877-5p, hsa-miR-6878-3p, hsa-miR-6878-5p, hsa-miR-6879-3p, hsa-miR-6879-5p, hsa-miR-6880-3p, hsa-miR-6880-5p, hsa-miR-6881-3p, hsa-miR-6882-3p, hsa-miR-6882-5p, hsa-miR-6883-5p, hsa-miR-6884-5p, hsa-miR-6885-3p, hsa-miR-6885-5p, hsa-miR-6886-3p,
hsa-miR-6887-3p, hsa-miR-6887-5p, hsa-miR-6888-3p, hsa-miR-6888-5p, hsa-miR-6890-3p, hsa-miR-6890-5p, hsa-miR-6891-3p, hsa-miR-6891-5p, hsa-miR-6892-3p, hsa-miR-6893-5p, hsa-miR-6894-3p, hsa-miR-6895-3p, hsa-miR-7-1-3p, hsa-miR-7-2-3p, hsa-miR-7-5p, hsa-miR-708-3p, hsa-miR-708-5p, hsa-miR-7106-3p, hsa-miR-7106-5p, hsa-miR-7107-5p, hsa-miR-7109-5p, hsa-miR-7110-3p, hsa-miR-7110-5p, hsa-miR-7111-3p, hsa-miR-7112-5p,
hsa-miR-7113-3p, hsa-miR-7150, hsa-miR-7151-3p, hsa-miR-7151-5p, hsa-miR-7152-5p, hsa-miR-7153-5p, hsa-miR-7155-5p, hsa-miR-7156-3p, hsa-miR-7156-5p, hsa-miR-7157-3p, hsa-miR-7157-5p, hsa-miR-7158-3p, hsa-miR-7158-5p, hsa-miR-7159-3p, hsa-miR-7159-5p, hsa-miR-7160-3p, hsa-miR-7160-5p, hsa-miR-7162-3p, hsa-miR-7162-5p, hsa-miR-718, hsa-miR-744-3p, hsa-miR-744-5p, hsa-miR-759, hsa-miR-760, hsa-miR-761,
hsa-miR-762, hsa-miR-764, hsa-miR-765, hsa-miR-766-3p, hsa-miR-767-3p, hsa-miR-767-5p, hsa-miR-769-3p, hsa-miR-769-5p, hsa-miR-770-5p, hsa-miR-7703, hsa-miR-7843-3p, hsa-miR-7843-5p, hsa-miR-7845-5p, hsa-miR-7847-3p, hsa-miR-7848-3p, hsa-miR-7850-5p, hsa-miR-7851-3p, hsa-miR-7854-3p, hsa-miR-7855-5p, hsa-miR-7856-5p, hsa-miR-7976, hsa-miR-7977, hsa-miR-802, hsa-miR-8052, hsa-miR-8054,
hsa-miR-8055, hsa-miR-8057, hsa-miR-8061, hsa-miR-8063, hsa-miR-8064, hsa-miR-8066, hsa-miR-8068, hsa-miR-8070, hsa-miR-8071, hsa-miR-8073, hsa-miR-8080, hsa-miR-8081, hsa-miR-8082, hsa-miR-8085, hsa-miR-8089, hsa-miR-8485, hsa-miR-873-3p, hsa-miR-873-5p, hsa-miR-874-3p, hsa-miR-875-3p, hsa-miR-875-5p, hsa-miR-876-3p, hsa-miR-877-3p, hsa-miR-877-5p, hsa-miR-885-5p,
hsa-miR-887-5p, hsa-miR-888-5p, hsa-miR-889-3p, hsa-miR-891b, hsa-miR-892a, hsa-miR-892b, hsa-miR-892c-5p, hsa-miR-9-3p, hsa-miR-9-5p, hsa-miR-92a-2-5p, hsa-miR-92a-3p, hsa-miR-92b-3p, hsa-miR-92b-5p, hsa-miR-93-3p, hsa-miR-93-5p, hsa-miR-935, hsa-miR-938, hsa-miR-939-3p, hsa-miR-939-5p, hsa-miR-940, hsa-miR-941, hsa-miR-942-3p, hsa-miR-942-5p, hsa-miR-944, hsa-miR-9500,
hsa-miR-96-5p, hsa-miR-98-3p, hsa-miR-98-5p, hsa-miR-99a-3p, hsa-miR-99a-5p, hsa-miR-99b-3p
